Organism: Macaca mulatta
Source: Gene Ontology annotations
Aspect: biological process
Evidence codes: IEA electronic annotation

Genes annotated directly: involved in, IEA (5):
ARF6, PAK4, PIK3R1, MAPRE2, RHOU

GO term: positive regulation of focal adhesion disassembly
Any process that activates or increases the frequency, rate or extent of disaggregation of a focal adhesion into its constituent components.
Identifier: GO:0120183
Parent terms: is a regulation of focal adhesion disassembly; is a positive regulation of cell-substrate junction organization
Regulates: positively regulates focal adhesion disassembly
